Organism: Homo sapiens
Source: CellMarker 2.0
Tissue: Ovary
Condition: High-grade serous ovarian cancer

Marker genes (2):
- CD79A (CD79a molecule): experiment (PMID 34527431)
- MS4A1 (membrane spanning 4-domains A1): experiment (PMID 34527431)

Cell type: B cell, Ovary, High-grade serous ovarian cancer
Cell Ontology: CL:0000236
Papers: Stromal infiltrating mast cells identify immunoevasive subtype high-grade serous ovarian cancer with poor prognosis and inferior immunotherapeutic response. Oncoimmunology 2021 (PMID 34527431)
